# congenital disorder of glycosylation Ig

Organism: Danio rerio
Source: Alliance of Genome Resources disease annotations
Evidence codes: IEA electronic annotation

A congenital disorder of glycosylation I that is characterized by facial dysmorphism (prominent forehead, large ears, thin upper lip), generalized hypotonia, feeding difficulties, moderate to severe developmental delay, progressive microcephaly, frequent upper respiratory tract infections due to impaired immunity with decreased immunoglobulin levels, and decreased coagulation factors and has material basis in homozygous or compound heterozygous mutation in the gene encoding dolichyl-P-mannose:Man-7-GlcNAc-2-PP-dolichyl-alpha-6-mannosyltransferase on chromosome 22q13.

Associated genes (1):
- alg12 (ALG12 alpha-1,6-mannosyltransferase): implicated via orthology, IEA based on ALG12 (Hsa)

Identifier: DOID:0080559
Synonyms: ALG12-congenital disorder of glycosylation; ALG12-RELATED DISORDER; CDG1G; CDG Ig; CDGIg; congenital disorder of glycosylation 1g
Parent terms: is a congenital disorder of glycosylation type I; is a autosomal recessive disease
